Organism: Homo sapiens
Source: Orphanet rare diseases and associated genes

Associated genes (1):
- HSD17B10 (hydroxysteroid 17-beta dehydrogenase 10): disease-causing germline mutation(s), PMID:22127393

Disease: HSD10 disease, neonatal type
HSD10 disease, neonatal type is the most severe form of HSD10 disease, a rare neurometabolic disorder. It is characterized by severe metabolic/lactic acidosis in the neonatal period, little psychomotor development, seizures and severe progressive hypertrophic cardiomyopathy. Hepatic involvement and coagulopathy are rare. The disease is fatal within the first months of life.
Identifier: ORPHA:391457
Parent terms: is a HSD10 disease
